# Diamine N-acetyltransferase complex

Organism: Homo sapiens
Source: Enrichr library Jensen COMPARTMENTS
Set type: proteins located in a subcellular compartment
Resource: http://compartments.jensenlab.org/

Genes (25):
DUSP6, EMP1, DSG1, ST6GAL1, SLCO2A1, ADCY10, SLC17A5, DST, LCK, NAGA, ECT2, TNS3, SLURP1, REL, SMARCB1, LRRFIP1, BAX, MZB1, GBA1, PTER, H1-0, C6orf15, CFTR, TRPC5, SGTA
